# phosphatidylglycerol binding (GO:1901611)

Organism: Mus musculus
Source: miEAA, GO Annotations indirect mature

microRNAs (4):
mmu-miR-181b-5p mmu-miR-34b-5p mmu-miR-9-5p mmu-miR-30e-5p
